Curated Gene Ontology annotations of one organism
Evidence codes: IDA direct assay; IPI physical interaction

antibiotic biosynthetic process (biological process, GO:0017000)
- snoaB (Deoxynogalonate monooxygenase): involved in, IDA PMID:8760909

identical protein binding (molecular function, GO:0042802)
- snogD (Putative glycosyl transferase): enables, IPI with UniProtKB:Q9RN61 PMID:22804797

oxidoreductase activity, acting on single donors with incorporation of molecular oxygen, incorporation of one atom of oxygen (internal monooxygenases or internal mixed function oxidases) (molecular function, GO:0016703)
- snoaB: enables, IDA PMID:20052967

Organism: Streptomyces nogalater
